Organism: Homo sapiens
Source: DisGeNET, all sources
Class: Disease or Syndrome

Score 0.3 or more (12):
- CCL2 (C-C motif chemokine ligand 2)
- ADAM33 (ADAM metallopeptidase domain 33)
- IL13 (interleukin 13)
- IL1RN (interleukin 1 receptor antagonist)
- TAC1 (tachykinin precursor 1)
- CALCA (calcitonin related polypeptide alpha)
- CXCL1 (C-X-C motif chemokine ligand 1)
- ICAM1 (intercellular adhesion molecule 1)
- NGF (nerve growth factor)
- PTGS1 (prostaglandin-endoperoxide synthase 1)
- VIP (vasoactive intestinal peptide)
- TRPA1 (transient receptor potential cation channel subfamily A member 1)

Score 0.1 to 0.3 (5):
GATA3, IFNG, NOS2, SFTPD, TACR1

Score below 0.1, mostly text-mined (95):
- ADRB2 (adrenoceptor beta 2)
- IL9 (interleukin 9)
- IL5 (interleukin 5)
- FEV (FEV transcription factor, ETS family member)
- CD14 (CD14 molecule)
- GSTP1 (glutathione S-transferase pi 1)
- PCDH1 (protocadherin 1)
- TLR4 (toll like receptor 4)
- IL4 (interleukin 4)
- IL9R (interleukin 9 receptor)
- TNF (tumor necrosis factor)
- HPGDS (hematopoietic prostaglandin D synthase)
- COPD (Pulmonary disease, chronic obstructive, severe early-onset)
- CHI3L1 (chitinase 3 like 1)
- CTLA4 (cytotoxic T-lymphocyte associated protein 4)
- F2RL1 (F2R like trypsin receptor 1)
- HLA-G (major histocompatibility complex, class I, G)
- IL4R (interleukin 4 receptor)
- IL10 (interleukin 10)
- LTC4S (leukotriene C4 synthase)
- CCL5 (C-C motif chemokine ligand 5)
- SCGB1A1 (secretoglobin family 1A member 1)
- TBX21 (T-box transcription factor 21)
- GSDMB (gasdermin B)
- ORMDL3 (ORMDL sphingolipid biosynthesis regulator 3)
- NPSR1 (neuropeptide S receptor 1)
- MIR146A (microRNA 146a)
- AREG (amphiregulin)
- PTTG1IP (PTTG1 interacting protein)
- CASP8 (caspase 8)
- CASP10 (caspase 10)
- CAV1 (caveolin 1)
- MS4A3 (membrane spanning 4-domains A3)
- CFTR (CF transmembrane conductance regulator)
- CHRM3 (cholinergic receptor muscarinic 3)
- CHRNA3 (cholinergic receptor nicotinic alpha 3 subunit)
- CCR3 (C-C motif chemokine receptor 3)
- DNAH9 (dynein axonemal heavy chain 9)
- HBEGF (heparin binding EGF like growth factor)
- ESR1 (estrogen receptor 1)
- FCER2 (Fc epsilon receptor II)
- HLA-DOA (major histocompatibility complex, class II, DO alpha)
- HLA-DRB1 (major histocompatibility complex, class II, DR beta 1)
- HNMT (histamine N-methyltransferase)
- IGHE (immunoglobulin heavy constant epsilon)
- CXCL8 (C-X-C motif chemokine ligand 8)
- IRF1 (interferon regulatory factor 1)
- ITGB3 (integrin subunit beta 3)
- LTA (lymphotoxin alpha)
- MMP1 (matrix metallopeptidase 1)
- NDUFA2 (NADH:ubiquinone oxidoreductase subunit A2)
- P2RX4 (purinergic receptor P2X 4)
- SERPINE1 (serpin family E member 1)
- PDE4A (phosphodiesterase 4A)
- SERPINA1 (serpin family A member 1)
- PLA2G4A (phospholipase A2 group IVA)
- MAPK8 (mitogen-activated protein kinase 8)
- PROC (protein C, inactivator of coagulation factors Va and VIIIa)
- PTGDR (prostaglandin D2 receptor)
- PTGER4 (prostaglandin E receptor 4)
- RNASE3 (ribonuclease A family member 3)
- CCL3 (C-C motif chemokine ligand 3)
- SMPD1 (sphingomyelin phosphodiesterase 1)
- SOD2 (superoxide dismutase 2)
- SOD3 (superoxide dismutase 3)
- UQCRC2 (ubiquinol-cytochrome c reductase core protein 2)
- VDR (vitamin D receptor)
- VEGFA (vascular endothelial growth factor A)
- TRPV1 (transient receptor potential cation channel subfamily V member 1)
- NR1I2 (nuclear receptor subfamily 1 group I member 2)
- KAT5 (lysine acetyltransferase 5)
- CYSLTR1 (cysteinyl leukotriene receptor 1)
- PTGDR2 (prostaglandin D2 receptor 2)
- F11R (F11 receptor)
- PHF11 (PHD finger protein 11)
- CLDN18 (claudin 18)
- SLC52A1 (solute carrier family 52 member 1)
- MAML3 (mastermind like transcriptional coactivator 3)
- DPP10 (dipeptidyl peptidase like 10)
- HHIP (hedgehog interacting protein)
- ADAMTS12 (ADAM metallopeptidase with thrombospondin type 1 motif 12)
- IL33 (interleukin 33)
- NLRP3 (NLR family pyrin domain containing 3)
- RBM45 (RNA binding motif protein 45)
- SLCO6A1 (solute carrier organic anion transporter family member 6A1)
- IL13 (interleukin 13)
- H19 (H19 imprinted maternally expressed transcript)
- PPP1R42 (protein phosphatase 1 regulatory subunit 42)
- LINC01193 (long independently transcribed non-coding RNA 1193)
- GSTK1 (glutathione S-transferase kappa 1)
- IL31 (interleukin 31)
- MIR126 (microRNA 126)
- CCR2 (C-C motif chemokine receptor 2)
- TLX1NB (TLX1 neighbor)
- HOTAIR (HOX transcript antisense RNA)

Disease: Bronchial Hyperreactivity
UMLS: C0085129
